Organism: Homo sapiens
Source: Harmonizome dataset PFOCR Pathway Figure Associations 2024
Set type: pathway
Association: protein-pathway associations extracted from figures in published literature
Measurement: association by literature curation

Genes (26):
MYC AXIN1 CD44 BTRC TP53 CDKN2A JUN TCF4 MDM2 MAP3K7 DKK1 PPARD MARK2 APC2 TAB1 RUVBL2 AXIN2 MAP4K1 NR5A2 CCND1 HNF1A WIF1 APC CTNNB1 NLK
SFRP1

Gene list: PMC10671441__F2
Wnt Signaling pathway (Pathway Figure Optical Character Recognition, )
Study: PMC10671441
Link: https://pfocr.wikipathways.org/figures/PMC10671441__F2.html
